Organism: Macaca mulatta
Source: Gene Ontology annotations
Aspect: molecular function
Evidence codes: IBA biological aspect of ancestor; IEA electronic annotation

Genes annotated directly (2):
- DHODH: enables, IEA; IBA
- HP (haptoglobin): enables, IEA

GO term: dihydroorotate dehydrogenase activity
Catalysis of the reaction: (S)-dihydroorotate + A = AH(2) + orotate.
Identifier: GO:0004152
Parent terms: is a oxidoreductase activity, acting on the CH-CH group of donors
Child terms with annotated genes: dihydroorotate dehydrogenase (quinone) activity (2)
